# REACTOME_RNA_POLYMERASE_II_TRANSCRIPTION

Organism: Mus musculus
Source: MSigDB 2026.2.Mm, Reactome pathways

RNA Polymerase II Transcription

Members (919):
Abl1, Actl6a, Actl6b, Adrm1, Aff4, AI987944, Ak6, Akt1, Akt2, Akt3, Ar, Arid1a, Arnt, Arnt2, Ash2l, Atad2, Atm, Atp1b4, Atrip, Atxn3, AU041133, Aurka, Aurkb, Auts2, B020011L13Rik,
Banp, Bard1, Bax, Blm, Bmal1, Bmi1, Bnip3l, Brca1, Brd1, Brd7, Brip1, Brpf1, Brpf3, Btg2, Casp2, Cbfb, Cbx2, Cbx4, Cbx6, Cbx8, Ccna1, Ccna2, Ccnb1, Ccnc, Ccnd1,
Ccnd2, Ccnd3, Ccne1, Ccne2, Ccng1, Ccnh, Ccnt1, Ccnt2, Cdc25c, Cdc73, Cdk1, Cdk12, Cdk13, Cdk2, Cdk4, Cdk5, Cdk5r1, Cdk6, Cdk7, Cdk8, Cdk9, Cdkn1a, Cdkn1b, Cga, Chd3,
Chd4, Chek1, Chek2, Chm, Cited1, Cited2, Cited4, Clp1, Cnot1, Cnot10, Cnot11, Cnot2, Cnot3, Cnot4, Cnot6, Cnot6l, Cnot7, Cnot8, Cnot9, Cox4i1, Cox4i2, Cox5a, Cox5b, Cox6a1, Cox6a2,
Cox6b1, Cox6b2, Cox6c, Cox7a1, Cox7a2, Cox7a2l, Cox7b, Cox7c, Cox8a, Cox8c, Cpap, Cpsf1, Cpsf2, Cpsf3, Cpsf4, Cpsf6, Cpsf7, Cradd, Csnk2a1, Csnk2a2, Csnk2b, Cstf1, Cstf2, Cstf2t, Cstf3,
Ctdp1, Ctnnb1, Ctr9, Ctsk, Ctsl, Cul1, Cycs, Daxx, Ddit4, Dek, Dna2, Dyrk2, E2f4, E2f5, E2f6, E2f7, E2f8, Eaf1, Eaf2, Eed, Ehmt1, Ehmt2, Elf1, Elf2, Ell,
Ell2, Ell3, Eloa, Elob, Eloc, Ep300, Epc1, Ercc2, Ercc3, Esr1, Esr2, Esrra, Esrrb, Esrrg, Exo1, Ezh2, Fip1l1, Foxg1, Foxo1, Foxo3, Foxo4, Foxo6, Foxp3, Furin, G6pdx,
Gadd45a, Gata1, Gata2, Gata3, Gatad2a, Gatad2b, Gls, Gls2, Gm10033, Gm10053, Gm14295, Gm14325, Gm14391, Gm14412, Gm14444, Gm19965, Gm3604, Gm45871, Gm4924, Gm5141, Gm6710, Gm7072, Gpi1, Gpx2, Gsr,
Gtf2a1, Gtf2a2, Gtf2b, Gtf2e1, Gtf2e2, Gtf2f1, Gtf2f2, Gtf2h1, Gtf2h2, Gtf2h3, Gtf2h4, Gtf2h5, H2ab1, H2ab2, H2ab3, H2ac1, H2ac10, H2ac11, H2ac12, H2ac13, H2ac15, H2ac18, H2ac19, H2ac20, H2ac22,
H2ac23, H2ac24, H2ac4, H2ac6, H2ac7, H2ac8, H2aj, H2ax, H2az2, H2bc1, H2bc11, H2bc12, H2bc13, H2bc15, H2bc18, H2bc21, H2bc22, H2bc23, H2bc24, H2bc26, H2bc27, H2bc3, H2bc4, H2bc6, H2bc7,
H2bc8, H2bc9, H3c1, H3c10, H3c11, H3c13, H3c14, H3c15, H3c2, H3c3, H3c4, H3c6, H3c7, H3c8, H3f3a, H3f3b, H4c1, H4c11, H4c12, H4c14, H4c16, H4c17, H4c18, H4c2, H4c3,
H4c4, H4c6, H4c8, H4c9, Hdac1, Hdac10, Hdac11, Hdac3, Hdac4, Hdac5, Hdac6, Hdac7, Hdac8, Higd1c, Hipk1, Hipk2, Hnf4a, Hus1, Ice1, Ice2, Igfbp3, Ing2, Ing5, Ints1, Ints10,
Ints11, Ints12, Ints13, Ints14, Ints2, Ints3, Ints4, Ints5, Ints6, Ints7, Ints8, Ints9, Itch, Iws1, Jmy, Kat2a, Kat2b, Kat5, Kat6a, Kctd1, Kdm5b, Kmt2a, Kmt2b, Kmt2d, Kmt5a,
Krba1, Krbox5, L3mbtl1, L3mbtl2, Lamtor1, Lamtor2, Lamtor3, Lamtor4, Lamtor5, Lbr, Ldb1, Lef1, Leo1, Lhb, Lmo1, Lmo2, Lsm10, Lsm11, Maged1, Maml1, Maml2, Maml3, Mamld1, Map2k6, Mapk1,
Mapk11, Mapk14, Mapk3, Mapkap1, Mapkapk5, Max, Mbd3, Mdm2, Mdm4, Meaf6, Mecp2, Med1, Men1, Mga, Mllt1, Mllt3, Mlst8, Mnat1, Mre11a, mt-Co1, mt-Co2, mt-Co3, Mta2, Mtor, Myc,
Nabp1, Nabp2, Nbn, Ncbp1, Ncbp2, Ncor2, Ndufa4, Nedd4l, Nek4, Nelfa, Nelfb, Nelfcd, Nelfe, Noc2l, Notch1, Notch3, Notch4, Npas4, Npm1, Nr0b1, Nr0b2, Nr1d1, Nr1d2, Nr1h2, Nr1h3,
Nr1h4, Nr1i2, Nr1i3, Nr2c1, Nr2c2, Nr2e1, Nr2e3, Nr2f1, Nr2f6, Nr3c1, Nr3c2, Nr4a1, Nr4a2, Nr4a3, Nr5a1, Nr5a2, Nr6a1, Nrbf2, Nuak1, Nudt21, Pabpn1, Paf1, Papola, Parp1, Pax5,
Pbrm1, Pcf11, Pcgf2, Pcgf5, Pcgf6, Pcna, Pdpk1, Pgr, Phax, Phc1, Phc2, Phc3, Phf20, Pidd1, Pin1, Pip4k2a, Pip4k2b, Pip4k2c, Pip4p1, Plk2, Plk3, Pml, Polr2a, Polr2b, Polr2c,
Polr2d, Polr2e, Polr2f, Polr2g, Polr2h, Polr2i, Polr2k, Polr2l, Pou2f1, Pou2f2, Pou4f1, Pou4f2, Ppara, Ppard, Ppm1a, Ppm1d, Ppp1r13b, Ppp1r13l, Ppp2ca, Ppp2cb, Ppp2r1a, Ppp2r1b, Ppp2r5c, Prdm9, Prdx1,
Prdx2, Prdx5, Prelid1, Prelid3a, Prkaa1, Prkaa2, Prkab1, Prkab2, Prkag1, Prkag2, Prkag3, Prmt1, Prmt5, Prmt6, Prr5, Psma1, Psma2, Psma3, Psma4, Psma5, Psma6, Psma7, Psmb1, Psmb2, Psmb3,
Psmb4, Psmb5, Psmb6, Psmb7, Psmc1, Psmc2, Psmc3, Psmc4, Psmc5, Psmc6, Psmd1, Psmd11, Psmd12, Psmd13, Psmd14, Psmd2, Psmd3, Psmd6, Psmd7, Psmd8, Ptpn11, Rabggta, Rabggtb, Rad1, Rad17,
Rad50, Rad9a, Rad9b, Ramac, Ramacl, Rara, Rarb, Rarg, Rbbp4, Rbbp5, Rbbp7, Rbbp8, Rbl1, Rbm14, Rbpj, Rbx1, Rex2, Rfc2, Rfc3, Rfc4, Rfc5, Rffl, Rheb, Rhno1, Rictor,
Ring1, Rmi1, Rmi2, Rnf111, Rnf2, Rnf34, Rngtt, Rnmt, Rora, Rorb, Rorc, Rpa1, Rpa2, Rpa3, Rpap2, Rprd1a, Rprd1b, Rprd2, Rps27a, Rptor, Rraga, Rragb, Rragc, Rragd, Rsl1,
Runx2, Runx3, Rxra, Rxrb, Rxrg, Rybp, Scmh1, Serpinb13, Sesn1, Sesn2, Sesn3, Setd1a, Setd1b, Sfn, Sgk1, Sin3a, Sin3b, Sirt1, Sirt3, Ski, Skic8, Skil, Skp1, Skp2, Slbp,
Slc38a9, Smad1, Smad2, Smad3, Smad4, Smad7, Smarca4, Smarcb1, Smarcc1, Smarcc2, Smarcd1, Smarcd2, Smarcd3, Smarce1, Smurf1, Smurf2, Smyd2, Snapc1, Snapc2, Snapc3, Snapc4, Snapc5, Snrpb, Snrpd3, Snrpe,
Snrpf, Snrpg, Sox9, Sp1, Src, Srrt, Ssrp1, Ssu72, Steap3, Stk11, Stub1, Sumo1, Supt4a, Supt5, Supt6, Suz12, Sympk, Taf1, Taf10, Taf11, Taf12, Taf13, Taf15, Taf3, Taf4,
Taf6, Taf7, Taf7l, Taf8, Taf9, Taf9b, Tal1, Tbl1x, Tbl1xr1, Tbp, Tbx5, Tcea1, Tcf12, Tcf3, Tcf7, Tcf7l1, Tcf7l2, Tead1, Tead2, Tead3, Tead4, Tfap2a, Tfap2b, Tfap2c, Tfap2d,
Tfap2e, Tfdp1, Tgfb1, Tgif1, Tgif2, Thra, Thrb, Tigar, Tmem219, Tnks1bp1, Top3a, Topbp1, Tpx2, Triap1, Trim28, Trp53, Trp53bp2, Trp53inp1, Trp53rkb, Trp63, Trp73, Tsc1, Tsc2, Ttc5, Txn1,
Txnrd1, Uba52, Uba52rt, Ubb, Ubc, Ube2d1, Ube2d3, Ube2i, Usp2, Usp7, Usp9x, Vdr, Wdr33, Wdr5, Wrn, Wwox, Wwtr1, Yaf2, Yap1, Yeats4, Ywhab, Ywhae, Ywhag, Ywhah, Ywhaq,
Ywhaz, Zc3h8, Zfhx3, Zfp1, Zfp101, Zfp112, Zfp113, Zfp119a, Zfp119b, Zfp12, Zfp120, Zfp13, Zfp14, Zfp141, Zfp160, Zfp169, Zfp175, Zfp180, Zfp184, Zfp189, Zfp202, Zfp212, Zfp213, Zfp235, Zfp248,
Zfp263, Zfp267, Zfp268, Zfp27, Zfp273, Zfp275, Zfp28, Zfp282, Zfp286, Zfp30, Zfp300, Zfp317, Zfp324, Zfp334, Zfp35, Zfp354a, Zfp354b, Zfp354c, Zfp37, Zfp382, Zfp383, Zfp385a, Zfp386, Zfp39, Zfp398,
Zfp418, Zfp420, Zfp426, Zfp429, Zfp445, Zfp446, Zfp454, Zfp455, Zfp456, Zfp457, Zfp458, Zfp46, Zfp473, Zfp493, Zfp53, Zfp534, Zfp54, Zfp551, Zfp558, Zfp566, Zfp58, Zfp582, Zfp583, Zfp595, Zfp600,
Zfp605, Zfp606, Zfp61, Zfp612, Zfp617, Zfp619, Zfp641, Zfp647, Zfp65, Zfp655, Zfp661, Zfp664, Zfp667, Zfp672, Zfp677, Zfp688, Zfp689, Zfp69, Zfp691, Zfp703, Zfp704, Zfp706, Zfp708, Zfp709, Zfp710,
Zfp712, Zfp715, Zfp719, Zfp729a, Zfp735, Zfp738, Zfp74, Zfp740, Zfp746, Zfp747, Zfp747l1, Zfp748, Zfp750, Zfp758, Zfp759, Zfp763, Zfp764, Zfp764l1, Zfp770, Zfp772, Zfp775, Zfp784, Zfp786, Zfp788, Zfp791,
Zfp799, Zfp804b, Zfp808, Zfp81, Zfp811, Zfp819, Zfp820, Zfp825, Zfp839, Zfp84, Zfp846, Zfp85, Zfp867, Zfp87, Zfp871, Zfp872, Zfp882, Zfp9, Zfp90, Zfp930, Zfp931, Zfp934, Zfp938, Zfp94, Zfp940,
Zfp941, Zfp942, Zfp943, Zfp944, Zfp945, Zfp946, Zfp947, Zfp952, Zfp954, Zfp955a, Zfp955b, Zfp959, Zfp961, Zfp963, Zfp964, Zfp971, Zfp979, Zfp980, Zfp981, Zfp982, Zfp984, Zfp985, Zfp987, Zfp988, Zfp989,
Zfp990, Zfp991, Zfp992, Zfp994, Zfp995, Zfpm1, Zik1, Zim1, Zkscan1, Zkscan14, Zkscan16, Zkscan17, Zkscan3, Zkscan4, Zkscan5, Zkscan6, Zkscan7, Zkscan8, Zscan25

Exact source: R-MMU-73857
